# cfa-miR-8908a-5p

Organism: Canis lupus familiaris
Source: miRDB v6.0
Method: targets predicted by MirTarget, scored from 50 to 100; a score above 80 is most likely real

Predicted targets, score 80 to 90 (46):
- ABR (ABR activator of RhoGEF and GTPase)
- ALX4 (ALX homeobox 4)
- CCSER2 (coiled-coil serine rich protein 2)
- CCT8 (chaperonin containing TCP1 subunit 8)
- CDC34 (cell division cycle 34, ubiqiutin conjugating enzyme)
- CDH3 (cadherin 3)
- CHD9 (chromodomain helicase DNA binding protein 9)
- CYP7B1 (cytochrome P450 family 7 subfamily B member 1)
- DESI1 (desumoylating isopeptidase 1)
- EFCAB5 (EF-hand calcium binding domain 5)
- EHF (ETS homologous factor)
- EIF3J (eukaryotic translation initiation factor 3 subunit J)
- EPHA6 (EPH receptor A6)
- FGF14 (fibroblast growth factor 14)
- HNRNPU (heterogeneous nuclear ribonucleoprotein U)
- IGF2BP2 (insulin like growth factor 2 mRNA binding protein 2)
- IL17RD (interleukin 17 receptor D)
- IRS1 (insulin receptor substrate 1)
- KRT13 (keratin 13)
- LAYN (layilin)
- LOC608513 (uncharacterized LOC608513)
- MARCHF6 (membrane associated ring-CH-type finger 6)
- MLLT6 (MLLT6, PHD finger containing)
- MTCL2 (microtubule crosslinking factor 2)
- MYO7B (myosin VIIB)
- NDST2 (N-deacetylase and N-sulfotransferase 2)
- NLN (neurolysin)
- OPA1 (OPA1 mitochondrial dynamin like GTPase)
- PDE7B (phosphodiesterase 7B)
- PRAM1 (PML-RARA regulated adaptor molecule 1)
- PRMT1 (protein arginine methyltransferase 1)
- RELCH (RAB11 binding and LisH domain, coiled-coil and HEAT repeat containing)
- RHEX (regulator of hemoglobinization and erythroid cell expansion)
- RRM2B (ribonucleotide reductase regulatory TP53 inducible subunit M2B)
- SEPTIN5 (septin 5)
- SIGLECL1 (SIGLEC family like 1)
- SLC35A4 (solute carrier family 35 member A4)
- SST (somatostatin)
- STAM (signal transducing adaptor molecule)
- STK35 (serine/threonine kinase 35)
- TFCP2L1 (transcription factor CP2 like 1)
- TMEM45B (transmembrane protein 45B)
- TTC28 (tetratricopeptide repeat domain 28)
- USP3 (ubiquitin specific peptidase 3)
- USP54 (ubiquitin specific peptidase 54)
- ZNF35 (zinc finger protein 35)

Predicted targets, score 90 to 100 (21):
- AHCYL2 (adenosylhomocysteinase like 2)
- ARRDC2 (arrestin domain containing 2)
- B3GNT7 (UDP-GlcNAc:betaGal beta-1,3-N-acetylglucosaminyltransferase 7)
- BST1 (bone marrow stromal cell antigen 1)
- CHRM1 (cholinergic receptor muscarinic 1)
- FOXP4 (forkhead box P4)
- HACL1 (2-hydroxyacyl-CoA lyase 1)
- LOC486353 (SEC14-like protein 4)
- LUZP1 (leucine zipper protein 1)
- MAP3K3 (mitogen-activated protein kinase kinase kinase 3)
- NSD2 (nuclear receptor binding SET domain protein 2)
- PIGH (phosphatidylinositol glycan anchor biosynthesis class H)
- PROX2 (prospero homeobox 2)
- PXK (PX domain containing serine/threonine kinase like)
- RNF185 (ring finger protein 185)
- RPS6KA1 (ribosomal protein S6 kinase A1)
- SPAG6 (sperm associated antigen 6)
- SV2C (synaptic vesicle glycoprotein 2C)
- TNFAIP1 (TNF alpha induced protein 1)
- UBE3B (ubiquitin protein ligase E3B)
- UBL3 (ubiquitin like 3)

Transcript models since retired from RefSeq, score 80 or more (117):
- XM_005634374
- XM_005617096
- XM_014106512
- XM_014106576
- XM_014110119
- XM_014121386
- XM_005620790
- XM_014116826
- XM_014112902
- XM_014112696
- XM_014113287
- XM_014112594
- XM_005638018
- XM_005634371
- XM_005626014
- XM_014112899
- XM_014106957
- XM_014117468
- XM_005636389
- XM_542656
- XM_014110452
- XM_014112910
- XM_005619796
- XM_014106510
- XM_014110113
- XM_005639552
- XM_005625384
- XM_005619024
- XM_005624269
- XM_014118415
- XM_533013
- XM_014112697
- XM_014116277
- XM_014108745
- XM_005617565
- XM_014106577
- XM_005634372
- XM_538105
- XM_014112934
- XM_014111698
- XM_014110117
- XM_005641561
- XM_014112753
- XM_014110669
- XM_014106934
- XM_005622209
- XM_014121919
- XM_014122151
- XM_846336
- XM_014116825
- XM_536531
- XM_005631118
- XM_014122154
- XM_005617095
- XM_005634376
- XM_014112903
- XM_005618733
- XM_014121384
- XM_857278
- XM_014106579
- XM_005624081
- XM_014111699
- XM_014122150
- XM_005641562
- XM_014111701
- XM_005641560
- XM_542771
- XM_005624898
- XM_014106575
- XM_014118622
- XM_014110675
- XM_014106513
- XM_005626989
- XM_014110671
- XM_005625383
- XM_005631079
- XM_014112933
- XM_014120951
- XM_005638016
- XM_014112932
- XM_005624903
- XM_005619044
- XM_014107615
- XM_005626015
- XM_014112904
- XM_844064
- XM_014110672
- XM_014107270
- XM_005624270
- XM_005638498
- XM_014110114
- XM_005639553
- XM_014110115
- XM_005619558
- XM_005624900
- XM_014116827
- XM_546212
- XM_014106933
- XM_014106574
- XM_014117469
- XM_014110116
- XM_005636388
- XM_535758
- XM_005639668
- XM_014106514
- XM_014121920
- XM_014106511
- XM_014112695
- XM_014107616
- XM_005617097
- XM_853001
- XM_014112909
- XM_014115304
- XM_014107617
- XM_014110449
- XM_014121849
- XM_014113426
